Organism: Homo sapiens
Source: GTRD 20.06 (part 6 of 9)
Method: at least one ChIP-seq meta-cluster of the factor in the promoter, -1000 to +100 bp from the transcription start site

Bound genes, continued:
SARS1, TNFSF11, AC137590.2, CEBPB-AS1, KRTCAP2, CTDNEP1, EPC1, CMTR2, RNA5SP283, RNU5E-6P, MIR548K, STIM2-AS1, ENSG00000253290, TMEM184A, OSCAR, HOXC10, AC013652.2, ASB1, SS18L2, RNU7-193P, ENSG00000196301, ARHGEF19, SNORA8, AC025370.1, ENSG00000267858,
BCL6B, STK38, BOLA1, RILP, LINC03014, TMEM14B-DT, BTN2A2, ENSG00000271099, DPAGT1, LINC02064, MT-TD, SLCO2B1, RN7SL653P, AC064807.2, LINC00173, NEK6, LOC124900297, NRN1L, AC012615.1, ZNF414, ENSG00000225216, TMCC2, THAP4, TMEM102, AC034102.3,
FRA10AC1, SLC1A2, RNU6-1116P, G3BP2, TCN2, RNU6-1195P, FAM168B, LOC124902101, ZDHHC8, AL603910.1, AC010336.1, AC040914.1, WDR55, HPS4, ZNF324B, TSTD2, NOD1, AC010976.1, LOC105372187, ENSG00000267634, AC051619.8, DLGAP4, RAMP1, SART3, IFT70B,
DDIT4L, GPATCH11, AC080038.2, AC128709.1, ADRA2C, AL117332.1, CRTAP, POMK, TMEM205, COPS3, BTBD16, TM7SF2, ENSG00000257465, UEVLD, CAPG, ENSG00000279368, AC105137.2, RPL5, GCNT2, TMC5-AS1, ENSG00000213707, HCP5, RPL9P10, AC092468.1, XKR7,
UROS, KLHL25P1, RPS21, MAPK6, NPY1R, ENSG00000237398, ABI3BP, CDIPTOSP, COX14, ENSG00000269145, RAB3GAP1, RNASEH1P1, MANCR, RAP1GDS1, PXYLP1, SUCLG2, NAPB, LINC02124, AL357140.2, ADAMTS3, AL356441.1, ABCA5, ENSG00000237939, SGO2, MYEF2,
TSC22D3, ENSG00000256263, SCARNA18B, RPL36A-HNRNPH2, PELO-AS1, DESI2, POLR2J3-UPK3BL2, AC092068.1, AGT, FABP5P3, OSGEPL1, USP49, ENSG00000233529, LINC00243, ENSG00000248493, PADI4, RPL15P20, MIR7-3, ENSG00000254067, AL359397.1, AC008799.2, ENSG00000229291, ENSG00000225173, HOXC13, PIGL,
ONECUT3, TRIM40, RFX8, RPL12P26, TTK, ENSG00000236164, SLC45A2, PRSS12, RPL21P78, EPG5, RNF32, AL034376.2, RNFT2, EGLN2, HSPA13, ENSG00000221571, SLCO1C1, EVI5L, ENSG00000260657, ZNF766, WDR7, CDHR2, MPLKIP, C5, SHB,
C11orf96, RIN1, TRMT2B, AC044839.2, CASP6, PTPMT1, FAM120A, ENSG00000275157, AC063977.6, GEMIN2, AC023043.4, ENSG00000234896, EXOSC8, DDIAS, BISPR, BRME1, CEP95, DTL, ENSG00000234625, ENSG00000200091, DBIL5P, CUEDC2, RHCE, SLC6A15, STAP1,
BATF3, AC009831.1, ENSG00000270584, PLEKHM1P1, NME6, THAP10, STX17, PIGPP4, TPTE2-AS1, ENSG00000271616, ENSG00000272679, SYT11, ENSG00000230046, AP003031.1, MSH5-SAPCD1, NUP214, AL132801.1, LINC03017, TBC1D24, AP000640.1, MT-ND4L, ENSG00000231613, ENSG00000280232, PIF1, ZNF653,
ENSG00000281760, QNG1, CDC20-DT, ENSG00000250189, ATP6V1E1, PNKP, DHRS2, PLEKHD1, UGT1A7, ABCA4, ENSG00000251537, LRRC25, IGFBP6, GPBAR1, ENSG00000234382, AP003472.2, LOC101929470, PCNX4, LOC127814295, ZNF561-AS1, LOC100421842, ENSG00000275784, LEPROTL1, FTCDNL1, RPL17P23,
NUP43, ENSG00000263096, IGDCC3, ENSG00000226840, LINC00112, NDUFS8, ENSG00000232238, IER5, MIA, LAMTOR4, ENSG00000280057, ZNF217, RTN4IP1, LOC124905171, AC005696.1, QRFPR, ENSG00000204685, RND3, MFSD2A, RNY3P11, PFAS, SMIM15, VPS37B, MRS2, ENSG00000225938,
ENSG00000213875, CTCF, CD46P1, STXBP1, CRYGC, RNA5SP84, DDX23, GDPD5, SPOPL, ENSG00000242262, AASDHPPT, LGALS12, ATP6V0B, GABARAP, ENSG00000231841, MIGA2, TMEM14A, VPS72, PDCD2P1, RPS3AP18, TLCD3B, ZNF558, GJC3, CFAP99, KPNA3,
KLHL2, AL158152.2, GNAI2, RNA5SP479, PIGM, JHY, RPSAP51, SNORA80C, PDE6C, ENSG00000233829, MT-TY, TMEM81, HLMR1, RNF144B, MIR429, GGCT, HEXA-AS1, AC068295.1, AC104113.1, BLTP3B-DT, DLGAP1-AS3, MIEF2, TRIM34, ENSG00000261017, ENSG00000257336,
ENSG00000279061, C1orf52, INSM2, AC008115.3, ALPL, CPNE6, KIF23-AS1, UVRAG, MATN1-AS1, AL031663.3, DHRS4-AS1, NCBP2-AS1, RGS10, ARHGEF40, IGLV1-51, GM2A, HLA-DMB, BCAS2, ENSG00000256377, ACTN2, RRBP1, MIR193BHG, CASP10, ENSG00000255065, RNU6-565P,
ACSS1, RPS14, KLC1, IFT88, CORO6, PCBD1, GTSE1-DT, RAB20, NKD1, TBK1, AMDHD1, NFE2L1-DT, LBH, SSR1, SLAMF8, SPATA20, TTC39B, AC011450.1, AP003498.1, LINC03019, UNG, ENSG00000218283, ACTR3-AS1, CARMIL2, PROCA1,
RNF216P1, LINC03021, IKZF1, RPS26, ENSG00000226580, ZNF570, VDAC3, MACROH2A1, ENSG00000266969, FEN1, RNF121, CTAGE1, SDHA, MAST3, ENSG00000269755, MAMSTR, LINC02569, MRPL27, AC025278.1, TSPAN19, NME3, BRPF3, ENSG00000259924, SLC4A8-AS1, SDC1,
GALT, PODN, DUBR, ENSG00000240002, UBN1, LYRM4-AS1, ADAD2-AS1, LOC124903852, PARD6A, BPIFB4, PTPDC1, LINC01097, METTL2B, PREP, MUS81, AL807752.5, AC136628.1, ENSG00000262728, RPL41, AL031848.2, MPP1, CIRBP, SMPDL3B, IGLV7-46, ENSG00000267185,
USP39, DOCK8-AS1, ENSG00000283155, G2E3-AS1, ENSG00000233492, TRAJ18, ENSG00000253535, ATP5PD, EIF4A2, MAP2K4, MMP19, C6orf120, TRAV14DV4, MAPK8IP2, POLR2D, OR1L8, ENSG00000250166, DIS3L2, ENSG00000237655, ZNF784, GCM1, GDPD1, ADAMTSL4, ENSG00000244300, SRP72,
LSG1, NAPGP1, LOC124900227, RAB6A, ENSG00000283143, TMEM167A, AC074286.1, TBC1D1, ENSG00000232630, YTHDF3, ZNF510, ADPRM, ADGRF1, ENSG00000232162, CD55, NFATC2, AC025171.5, PWP2, OCIAD1, MCCC1, ENSG00000280155, ALG1L1P, ZNF208, NSUN2, LINC01827,
ELAPOR1, HHIPL1, RPS6KA1, DLD, LAMA2, MRPS6P1, CYP24A1, ENSG00000280241, PAXIP1-DT, PLEKHA1, RTP1, SLC39A4, EFHD2, ENSG00000258887, HMOX1, HEXA, ENSG00000265888, AC097359.3, STARD4, RUFY3, CCDC90B, ENSG00000255397, TXLNA, ENSG00000269800, DCAF1,
AC007249.1, DOLK, AC012358.3, PIH1D1, RPF1, CFAP90, TRAJ11, FTLP10, RAB40C, INTS3, FAM149DP, PLEKHN1, CDK9, TBC1D10C, ENSG00000265743, ENSG00000236053, ENSG00000232249, NR2F1, PCNT, TP53INP1, YIF1A, ENSG00000259088, MAGI2, UBIAD1, HEXD,
H2BC16P, ENSG00000246627, ISCA2, AC018638.7, VPS41, ENSG00000271361, ENSG00000260742, HEPACAM2, PTCD3, AC069257.1, CFAP107, STAR, GLMN, SNRNP25, PGAP4, MIR210, LGALSL, FILIP1L, FANCG, MCM3, IL1B, ENSG00000253618, AP001652.1, ENSG00000283582, ZCCHC4,
RNU6-768P, TRMT61B, HAUS6, PCOLCE2, SYF2, PARP2, RNU1-96P, ENSG00000269110, AL358472.4, RNU6-1148P, AC004241.3, PRKAB2, MTRES1P2, SIPA1L2, AC026191.1, ARID5A, AC003092.1, ENSG00000250519, AC004477.3, ENSG00000234336, AL136164.4, CTU2, KCNIP1, ENSG00000252989, MN1,
HCG25, ATAD2B, GIT1, KTN1, C20orf204, LINC02643, GOLGB1, ENSG00000215483, NDUFV2P1, ZC3H15, PCARE, RHOF, KDELR2, LARP1B, SPHK2, POU6F1, FAM236C, TRAV10, H3C4, DIPK1A, IRF6, STRAP, SULT1A1, PARP6, RNU6-7,
AC027682.4, ANAPC7, IFT172, HIF1AN, TSLIG1, ILK, MIR6768, MIR5787, TOMM70, ICA1, LINC02133, NAA50P2, CUL7, MIR7161, RN7SL93P, ENSG00000279063, LOC105374974, SYMPK, LOC124902477, NOL3, TMT1A, MYOT, LINC01961, MTTP, TXLNG,
COL4A1, AC091564.2, XYLB, ENSG00000244061, SAV1, UBXN6, CCDC30, CDH2, BICDL2, ZNF232-AS1, HNRNPF, MYCN, NPBWR1, RSPH1-DT, PUS10, ENSG00000264300, TRDV2, SUPT7L, ENSG00000271333, ZBTB20-AS5, AC009961.1, ENSG00000242337, SPRY4, ZNF324, C6orf132,
SLC7A2, TSPAN18-AS1, ENSG00000224826, HPS3, SNRPN, DENND11, ENSG00000217241, LINC02014, ENSG00000281855, ENSG00000275693, ENSG00000230729, ENSG00000216781, LOC124900346, NOP10, AC078795.2, GRHL2, GCOM1, RBM28, ENSG00000164393, EXO1, TMEM87B, ENSG00000260782, FBXO2, AC092354.1, EXOSC9,
TNFRSF10A-DT, LOC105372058, ENSG00000279689, DYNLT4, OS9, AC243960.1, RNU4-80P, ZBTB17, CHMP4A, ZNF134, MSL3, KRABD5, LYST, OSER1-DT, LINC02008, AL442128.2, ENSG00000196096, CBX5, RSPH14, SMYD2, ATP5MFP1, LINC02517, CNTRL, TTC33, SDK2-AS1,
C2CD2L, ENSG00000266302, MTFMT, LOC105374971, H1-3, LOC100288123, NEK2, MAP1S, ENSG00000277986, ENSG00000229064, RBL2, GPR65, ELAC1, FXYD1, TMED4, APOH, RPL7P1, S1PR1, MIR4536-1, CPAP, PSMA2, ENSG00000228232, LRRC69, ERCC3, SCYL2,
STAT5A, POLR2J2, ANKRD39, TMEM14B, GPX4, ABRACL, ENSG00000231711, LOC105370921, SPARC, BCL11A, PDZD7, PEDS1-UBE2V1, TRIM39, BMS1P4-AGAP5, SNORD63B, LINC01637, TOE1, DBNDD1, TMEM68, ABL2, TNIK, VPS37C, MIR4766, OLA1, PTPRZ1,
AC020910.5, TRAPPC4, ENSG00000226243, CRYZL2P, RAG2, ENSG00000272277, ZNF507, AC125613.1, ZFX, ERO1B, HYCC1, IPO9-AS1, KCTD13, PHF20, SLC22A11, REXO1, INIP, GDE1, ENSG00000203363, DTWD2, CDKN2C, LIPE, ENSG00000280344, RNU6-469P, LINC01350,
ENSG00000267517, FMNL1, PNMA8C, AC079760.1, AC084024.1, ENSG00000269403, FASLG, APOL4, ENSG00000282804, ZSCAN30, CCDC107, SLC2A7, PDCD5, LOC100419761, HMGCR, ENSG00000266984, AC079801.1, HCG11, NME4, Z97653.1, AC008734.1, PPARD, RBM4, AC004754.1, LRRC8C-DT,
ENSG00000236930, LINC01091, CKAP2-DT, TNRC18, TUBA3FP, RN7SL299P, TBL1X, ENSG00000252410, UBE2F-SCLY, SLC5A2, GLYR1, CRYGN, LOC101926907, SELENOP, ENAH, OPN3, TRIO, DSCR9, HAL, TMEM107, P3H4, ZFYVE1, CDCP2, HIKESHI, XIAP,
ENSG00000255663, CNN1, TRIM24, KIR3DL1, BX284668.6, IDE, SCTR, P2RY10, MIR3934, SEC24D, USP16, WASF1, CCDC200, AL137784.2, CDC42, MEX3D, LOC105374593, DDX18, IQCF5-AS1, C1orf105, AC020659.2, POFUT4, RN7SL788P, TRAPPC3, FXYD3,
MYOZ1, PYGB, ENSG00000267265, ALG9, AC078846.1, TUT1, EPHB4, TBXA2R, PLCB2, CD3E, ERICH1, COLGALT1, FRY, TMX3, FARSA, ZNF516-DT, U2SURP, ITPRIPL2, ENSG00000231728, ENSG00000249149, BCKDHA, PRSS56, STAU2-AS1, SP4, CCL22,
FAM240A, SLC12A8, ENSG00000279137, PCTP, RETSAT, TOMM20P3, ZDHHC1, AARSD1, AC005229.4, NAA60, AC120498.9, SECTM1, AC022400.4, NUP107, ENSG00000235848, MORN4, RNA5SP208, AC020978.4, AAGAB, LINC02863, TMEM131L, LINC01960, LINC02761, ENAM, TMEM143,
ENSG00000235020, NDUFV2-AS1, HMGN1P32, AL133410.2, ENSG00000262708, ANKRD9, AP5M1, AC019131.1, INHBC, DDAH2, CDKN2A, AP004609.1, CDKN3, FOXO3, CTSF, PBRM1, RPS7, CNOT2, NPHP1, ENSG00000258941, PRRT3-AS1, CIMIP4, ESPNL, MCM10, ENSG00000231878,
RNU4-79P, LOC124901508, ENSG00000276530, AC105390.1, TRMO, ENSG00000233713, PLA2G2C, ENSG00000270839, MCM4, TMEM45A, ENSG00000267165, ENSG00000283234, ARMH4, ENSG00000202099, XPA, ENSG00000225650, MIR4999, ENSG00000267737, FAM20B, DLGAP1-AS5, PHYH, ING3, DNAJC25-GNG10, ZNRD2, LOC124905067,
CCL2, LGR4, GNA15-DT, SNORD36B, SNORD55, AC021491.1, C2orf42, CLIP1, STAU2, PSAT1, AHCYL2, ACSL6-AS1, MDGA2, AC024451.4, RNU6-35P, CDK1, SCRIB, ENSG00000272981, MAP4K3, ENSG00000251521, RNY3P7, POLG-DT, TRAM1L1, IGSF23, AC015911.2,
KCNH6, LOC124900314, TNFRSF10B-AS1, RNU6-1010P, CFAP68, BEST1, DIAPH3, TMEM203, NRBP1, LNX1-AS2, RUNDC3A, HTR5A, SLAIN1, CDK7, DNAL1, KRTAP3-1, SCYL3, LPP-AS2, FAM167A, SEMA4B, CHD4, CSTL1, OR13I1P, WDR45B, CLSPN,
NOL9, ENTPD4, ZNF460, ACAD11, JPT2, LINC01586, CCDC59, ENSG00000278999, LOC105372041, ENSG00000271220, PKIB, MTND5P24, AC020978.6, ENSG00000228512, CIPC, SCAI, RGS12, ORC1, MIR550A2, MIR4259, HOXB-AS1, SART1, SERP1, ACBD7, AZIN1,
MIR505, PFKFB1, CYLD-AS1, YPEL4, INTS11, ENSG00000223546, PITPNA, DPEP1, PYCR3, ENSG00000256248, MIF4GD-DT, AC121154.1, RPL37P9, C5orf34, DCTD, LOC124900375, GALNT4, DBI, LRRC4C, TMEM132B, ENSG00000226445, LINC00533, DSCAML1, TMSB15A, RING1,
BTD, DNM1L, SLC1A3, ENSG00000230185, MIR4422HG, MCF2L, RGS18, AP001107.5, TK2, SIGIRR, BPIFB5P, ENSG00000232879, ENSG00000259060, P2RX6, BBOX1, LINC00589, UACA, ENSG00000258881, INPP5K, DNAH11, ENSG00000225398, TRAP1, TRIM59-IFT80, ENSG00000258224, AC022706.1,
LINC02944, ENO1P3, CHRAC1, TEFM, SMAP2, KLRK1-AS1, BASP1, PPFIA1, CCDC40, SERTAD3-AS1, DZIP1L, MBD6, ERAS, AC096649.1, PTPRE, LINC02243, GGNBP2, ENSG00000280211, AL354813.1, AL109811.1, ENSG00000251648, TLN1, ENSG00000267315, C3orf36, AGBL1-AS1,
NRF1, FBF1, TM2D1, MR1, NPR1, RPL39L, ATG4B, G2E3, ACAD8, CYP2S1, PPP5C, RPL31P28, PLTP, PREX1, SIRT4, SRGAP3, AP000692.1, RPL37P20, AGO1, NAGPA, ENSG00000200084, OR2W1-AS1, PGM3, SNORA63D, KIRREL3-AS3,
CARD16, SEPTIN2, BAD, ENSG00000279650, ACOXL-AS1, ANKEF1, ARPC5, ENSG00000203441, SCO1, PGAP2, ABI1, AC008735.2, NLRC4, HOXA9, ENSG00000260797, LOC105274304, BRAT1, WDR64, MIR4524B, ENSG00000252690, TRAK1, ACTR2, AC011466.1, MTND5P8, PIH1D2,
YDJC, MPP3, ENSG00000234813, ZNF8-DT, FUOM, GATAD1, ENSG00000273272, ILF2, EBAG9, KLHDC8A, PPP1R12A, TNNT3, IQCJ-SCHIP1, C4orf46, ENSG00000244619, ENSG00000227962, AC055811.3, VPS4A, ATP6V1E2, TMX2, RSF1, RN7SL2, GPSM3, TAPBPL, FGFR4,
RALGPS2, LINC01132, GNS, FLNB, ENSG00000234569, AP000265.1, WFDC1, MACROD1, ENSG00000265415, AC018442.2, SERPINH1, ENSG00000260602, ADIPOR1, ADK, ENSG00000253784, ATG3, AC099063.1, ENSG00000224886, CALHM5, SMARCD3, ENSG00000272888, LOC285638, BRCA2, PLK5, XRCC1,
DOCK4-AS1, AVL9, LOC105373496, BCL11B, MROH7, CMTR1, DYNC1LI2, RNU5F-7P, UBXN7, ENSG00000187534, AC010198.1, MED28-DT, LOC101929566, YLPM1, MROH8, JAM2, ENSG00000223714, XRCC2, ERMARD, AC073842.1, FNBP1, ENSG00000236292, CD300LF, STUM, ENSG00000273903,
AMN, CD4, EPHB3, SRR, LINC02723, ICE1, LTBP3, IPO5, LOC100421259, CHRNB4, ENSG00000267699, CYP2B6, ENSG00000259191, ZGLP1, NCOA7-AS1, ACO2, LZIC, CDC42BPA, ENSG00000282840, KLHL26, CCZ1P1, TUBA1B, F10-AS1, RPS29, SNX25P1,
RNU6-48P, MRPL51, TMEM201, CMC4, PPP1R3B, ITSN2, CTDSPL, KIAA1671, PRR29, GTF2IP9, TMED7-TICAM2, MTCO2P9, AC080013.5, COL9A2, ROBO3, MTHFD1L, RNF166, JRK, CNTD1, NLRX1, ENSG00000149557, CIART, AP006621.1, ZACN, ARK2C,
ARMC9, HTATIP2, AC107396.1, RO60, PMAIP1, RNGTT, DDX10, SNORA55, HYCC2, KAT2B, MYD88, LOC100130018, IFT74, COXFA4L3, SULT1C2, CROCCP2, CDC14B, EMP3, SAP30BP, EZH2, POLR2LP1, KCNB1, TMEM97, GOLPH3, MIR3180-4,
LINC02757, DIO1, AC073263.2, SLC36A3, KIAA0232, LOC100420532, ENSG00000275163, LINC01352, ETNK1, TPST1, DGKQ, PDXDC1, AC084262.1, VPS16, MEIOB, LIFR, PRR14L, RN7SL377P, METTL9, DNAI7, RHOXF1P1, TONSL, ENSG00000263370, AC091860.2, FOXD3,
ENSG00000226570, AC073657.1, NXPE3, FBH1, TICAM2, ZNF878, AC092295.1, ENSG00000231726, ENSG00000250727, MIR203A, NOP9, HCG9, ENSG00000233410, RNF216, ATP2A1-AS1, ENSG00000223396, RAB37, GREB1, IL5RA, NUBP1, SEC11A, FAAP24, RNASEK-C17orf49, KIF21A, SIRPG,
IYD, ENSG00000200304, BRI3BP, ENSG00000218300, AL109933.1, LINC01581, RAD1, SLC18A1, ENSG00000125695, XRCC3, MRPL48, ENSG00000218986, THAP5, GTF3C5, RAB14, LINC02756, PCDHB7, CPS1, RN7SL4P, RABGAP1L, POLR2F-AS1, RN7SKP175, LINC01767, LIPT1, ENSG00000280778,
C19orf81, AC004672.2, FBXO28, CSF1R, SAMD11, PKDCC, ZFP90, BCL2L10, AC092127.1, ADA2, ENSG00000249985, ENSG00000259258, TSACC, NRIP1, RNY1P11, RBL1, AC092687.2, SLC67A2, SLC11A1, MAPKAP1, PMEPA1, RHOA, ME1, CDC25C, POTEF,
AL451137.2, LPIN2, ITFG1, RIMBP3, PDCD10, AC114488.3, AL049569.1, LINC00937, ENSG00000249669, TEX2, ENSG00000229365, TKFC, LINC02159, MATCAP1, ACSL3, SIRT1, ENSG00000237775, LAMTOR2, SNTG1, CEP20, RPL27AP6, RPL12P23, SDE2, GMIP, NUP42,
NUP98, RWDD2A, SKA2, RPS17P1, RNU6-911P, BTBD19, GSTA6P, ZNF627, KHSRP, COPS2, ALYREF, ACOT9, PDGFA, HBEGF, COLGALT2, SRSF6, MAML3, ENSG00000228956, ENSG00000230240, NIBAN3, RN7SL560P, NPHP3, ENSG00000266959, CYP27C1, PSMA5,
LOC105370941, SLC75A1, UBE2D1, MIR633, AC103681.2, KLHL21, CTIF, NOL4L, AL160408.2, NKAIN1, ENSG00000267002, CYP2W1, OSBPL7, NAA40, NMU, ENSG00000217094, TMEM97P1, MIR584, PKD1, CALCA, DIRC3, RAD50, RNF222, ENSG00000279862, GARNL3,
AC108142.1, SPAAR, TMED3, CCDC169, EHBP1, MIR4734, SNX14, ENSG00000237436, MT-ND6, AKT1, SPRTN, ENSG00000250725, FRMPD4, UTP11, PPP1R14B, UBXN4, PRRT1B, ZNF626, GSTP1, YIPF1, ENSG00000280365, AC245052.1, AKR1D1, AC107294.1, H4C13,
RTN4, ENSG00000278963, CYP4F11, ENSG00000283583, ENSG00000250666, DMXL1, PPP2R3C, OR5BS1, STAT4, UBP1, RPL36P10, PLA1A, AP2B1, DPYSL2, USP34-DT, ITGA6, FBXL14, LINC02987, HP1BP3, ENSG00000248236, RNF26, LINC02733, AC026741.1, DNAL4, FERMT3,
ANKRD20A5P, GBA1, CYFIP1, ZKSCAN2, PRAF2, B3GALT4, GRHPR, GSN-AS1, ENSG00000214223, PPIL2, AL136099.1, BOP1, PRSS22, DEFA1B, ENSG00000271943, ACVR2B-AS1, MZF1, HASPIN, ENSG00000259466, RPGRIP1, MEAF6, XAGE3, RNU6-589P, SNORA58B, ENSG00000234350,
GCHFR, SLFN13, AC007100.1, MRPL14, ENSG00000261226, ENSG00000250771, ENSG00000235369, AC112211.1, AC020931.1, ATAD3B, GAS6, ZNF700, ENSG00000100101, RASSF1, KRT10, ENSG00000267905, PHTF2, AHCYL1, MIR4463, DDX11, SF3B6, ENSG00000271949, ENSG00000205414, FBXO42, ENSG00000154874,
ENSG00000259843, B4GALT7, ENSG00000237849, SMIM5, RBM6, RN7SL252P, ENSG00000255292, AC002398.1, MAK, ENSG00000278734, MTSS2, ANKRD13B, COPS8-DT, MIGA1, HDLBP, KNSTRN, ENSG00000260493, ENSG00000280711, FLT1, DNAJB5P1, BCOR, INSYN2B, ACTG1P14, ZNF35, ZNF236,
NAT9, LRRC7, AC079336.1, ENSG00000278752, LARGE1, ENSG00000260173, UGDH-AS1, ZNF295-AS1, SPATA33, ENSG00000233747, PPP2R2A, AL355870.1, ENSG00000249590, LRRC14B, NALT1, ENSG00000260892, ESCO1, COX19, PI4KA, ENSG00000175741, PLIN4, SPSB1, UGT2B11, IL4R, GBP3,
ENSG00000273677, DYNC1H1, LOC105376944, PLOD1, AC006449.6, CPT1B, AL355314.1, LL22NC01-81G9.3, COX6C, RNU6-1073P, AMOT, AC106028.5, SPEN, ENSG00000249264, IL17RD, ENSG00000279369, AL136361.1, CMAHP, CXCL12, RPL13P12, NBPF25P, MIR514B, MSRB3, ENSG00000248740, AC025280.1,
C11orf52, PODXL2, LBX2, BOLA2P3, ZNF487, AL513327.1, AL034374.1, TRIM23, SPTBN1, STK17B, AC018495.1, TRAM2-AS1, ZNRF2, SYNPR, MEAK7, SYDE2, FEM1A, SAP30-DT, FCGR1BP, TMEM121B, CD44, WNT1, AIRE, MED16, ENSG00000260411,
KRT18, CHPF2, GCN1, SNORA38, ENSG00000230138, ATE1, SLC1A1, ZNF420, DUSP11, AL021707.5, RNF175, VAV1, ENSG00000236017, GBA2, ANXA5, ZFP36L1, MPHOSPH10, MYBPHL, LINC00310, TSPAN18, MTND5P11, LINC00906, AC100778.3, MIR532, MIR6860,
SIGLEC6, TMEM67, SPC25, EHD4, CLIP2, LOC100419977, CAP2, ENSG00000278102, AC069503.3, SRPK1, HSPG2, RPL29P21, PCF11, ENSG00000225779, DHX58, ZFP14, H2BC9, ZNF800, RN7SKP60, GRIK5, HNF4G, ZNF479, AL031963.1, PSMD2, MMP9,
ORM2, NUDT15, KLHL4, ENSG00000277427, MIR6133, CD300LG, UBE2N, RHBDD2, LOC124900330, TSSK6, UBE2K, BLTP2, PCNA, PUS7, CHODL, PNO1, HS1BP3, CCDC137P1, BSG, CNNM4, ENSG00000238072, ENSG00000255539, PBX2, CPA6, PRPS2,
CCSER2, RPL15P16, ABCA15P, ZNF697, CDK19, PTPRJ, CTBS, ENSG00000260093, LERFS, RPS20P33, MIR5696, C13orf46, TBX4, ZPR1, AC024610.2, AKIP1, HMGN4, PIK3R2, NMRK1, SLC17A5, ENSG00000228098, PAK1, FES, MGAT3, GRIP2,
LAS1L, ACSM2B, ADPRS, SLC7A1, RNU2-63P, PHYHD1, LYZL2, TBX1, ZFP28-DT, CYBA, LINC00642, POLR2I, WAC, ENSG00000245750, ENSG00000213253, AC004908.2, FBXO21, AL355581.1, ENSG00000255463, TRIML2, LINC02611, AURKA, AC087741.2, AL590787.1, CSTF2,
DEPDC1B, ENSG00000279584, MIR548AJ1, LGR6, MIR449C, ENSG00000251396, CLDN4, AC020743.2, ENSG00000223519, ENSG00000261604, ENSG00000238755, AL031275.1, HTR1D, DOK7, ENSG00000267518, VPS45, RPSAP40, BICD2, FKBP10, LPXN, PGBD4, HID1, NCAM2, EPB41, XKR8,
WDR87BP, ENSG00000267144, HECW1-IT1, AC145207.7, SPAG16, ENSG00000276150, ALAD, HK1, APAF1, AC084018.2, AMIGO3, KAT7, MAP3K3, WTAPP1, NTM, EFCAB12, AP005264.3, ENSG00000250886, RNU1-132P, VAC14, AL078605.1, CR559946.1, RN7SL390P, NUTM1, C8orf34,
COX4I1, ARHGAP22, AC092546.1, NEXMIF, MIR3651, RAB3A, SASS6, FAM151B, RNVU1-15, CCDC38, CMAS, ENSG00000227008, ENSG00000235151, DYNLL2, HOXA11-AS, LOC101928894, ASAH2B, AC092435.1, AL138963.4, EIF3EP4, PPM1J, FAXDC2, KLF6, C12orf57, GRAMD1C,
USF1, ARCN1, EIF5B, SLC7A11, ENSG00000255517, EFNA4-EFNA3, PEX10, MTM1, LOC101929408, AC073869.3, ADAM10, AC004054.1, FAM86C1P, SDC3, RNA5SP282, AL135818.1, FAAP100, COPZ2, ENSG00000263829, AC134772.1, LGALS8-AS1, AP003306.1, GALNT15, LINC00629, EIF4G1,
RAB21, LINC00254, MIR4479, LINC02739, PHF13, BHLHE40-AS1, PSENEN, AL049794.2, ARMCX5-GPRASP2, ENSG00000237955, RUNX3, OLFML2A, ENSG00000236751, AC099518.6, TFAM, TADA2B, ACSL1, MED21, MAJIN, L1CAM, LINC00613, TUBAP2, RMND1, GRAMD2A, GALNT7-DT,
USP2, RBM15B, ENSG00000213400, SYNJ2BP-COX16, SRA1, AC112721.2, IDH3B, PRP4K, MT2A, MS4A5, WIPF1, AP005137.2, HNRNPA1P49, DCP1B, ARMCX3, CENPM, H3-3A, ACIN1, ENSG00000272195, LPAL2, TBP, RPL34P23, RNA5SP351, AC011005.4, GUCY2D,
PDLIM2, ENSG00000259416, PPP4R2P3, AL592430.2, OASL, ENSG00000279785, DEF8, CKAP5, LNCARSR, ENSG00000255422, RN7SKP168, LZTR1, RGS9, HSPA4, ENSG00000224897, CORO2A, INSL3, STARD3, DERL1, AC104063.1, STBD1, XNDC1N, LINC01145, ACTG2, DENND6A-DT,
ENSG00000270719, ENSG00000259595, KLHL28, ENSG00000261416, ENSG00000242531, MFGE8, UBE2V1P7, MIR4514, CYC1, C2CD2, TFB1M, CPS1-IT1, AC009396.1, PRKCSH, ENSG00000278965, ENSG00000213234, ENSG00000267611, CAB39L, CDC20B, ZNF691, HMGA1, ENSG00000267110, ENSG00000162840, PIK3CD-AS1, GTPBP6,
HDAC1P2, ANGPTL8, TRAPPC9, SSX5, AC007663.3, RAB11B-AS1, ENSG00000268711, AC131009.2, MIR5583-2, PLN, OR51B3P, TUBB4BP6, NUFIP2, ATXN7L1, SCAT2, LOC100419774, AUP1, AL353803.5, ELOVL1, ENSG00000140650, AL049552.1, SH3GL3, SPATA7, AC084125.3, NPRL2,
SYT7, MIR3164, HCCS, DYRK1B, ZNHIT2, GAS2L3, AC007728.3, RNU6-237P, F8, ENSG00000279184, GDF6, CHEK2, ENSG00000268015, ENSG00000281159, COL27A1, AC104564.5, KCNK5, RNU6-287P, RPS20P25, AL035427.1, LINC02391, IGF2BP3, ARL15, ZBTB7A, NDEL1,
ZYG11B, LAPTM5, ENSG00000258186, BHLHE40, ZBTB42, KNOP1, RBBP7, NUDT16-DT, KIF22, ERCC6L2, LOC105369908, ENSG00000258504, LPP, COX6B1, TCF7L1, AC104984.3, SLC17A7, CISH, ACYP2, KRT81, AL355922.4, ALG3, AC026401.1, RCAN2, DCLK2,
MAPKAPK5, LOC107985020, DNASE1L1, AC114730.2, TRIM41, CD247, USP46-DT, RNF213-AS1, ERAP1, CAMK4, NECAB3, MTA2, PSMA8, AC092078.1, APBA1, CKLF, LINC00515, MANEA-DT, CREB3L2, PLAG1, GGT5, AP001178.2, TAS2R13, ENSG00000260249, GPR39,
NANOS3, AFG2B, PDXP-DT, AC012510.1, ANKRD66, RPP14, MRPS14, BICRA, ENSG00000226604, SMPD4BP, DNAJA2, LOC124903574, ENSG00000279889, BCAS3, DPY19L2P3, KIRREL2, PLEKHF1, WDR25, SMC2, CTNNA1-AS1, BAG4, LRCH2, NDRG4, HHIP, ORAI2,
FAM174A-DT, AMN1-AS1, ADGRB1, LRP6, TSC2, HGD, ENSG00000280447, MIR649, RNA5SP69, UNC79, LINC02893, ENSG00000267990, KBTBD2, GPR18, PRRC2C, LINC00383, CDKN2D, LOC100130357, ENSG00000264116, PCNX1, PRODHLP, SORD, DPF2, RNU6-880P, ENSG00000279204,
ALG11, MIR378G, ENSG00000273998, DOLPP1, RPL10A, DNAJC24, CEP72, ENSG00000229143, HLA-J, FAM239A, PAWR, MED20, ACER2, ENSG00000171570, LINC00488, FBXO34-AS1, TMEM165, AC015674.1, NIPSNAP2, TRIP6, AC093424.1, DHRS7, LOC105375875, ENSG00000274353, UQCR11,
BRD7, SNORD104, ENSG00000237940, TMEM129, GTF2IP12, ALG8, OR10R1P, UMPS, PLA2G4E-AS1, BAIAP3, LINC00958, SAT2, NABP1, MIR5188, ENSG00000267689, CDC7, AC011509.1, AQP10, AL160035.1, IMP4, XPO1, PLD3, SNORD58A, ENSG00000271857, SLC27A6,
LINC02945, ENSG00000227492, LOC124900323, AC023813.4, FUT4, USP35, AC243965.2, FMO5, GTF2I-AS1, ENSG00000267583, COQ6, TMIGD2, SNORD2, SH3RF3, ENSG00000179141, ENSG00000249096, USP37, RNA5SP333, ENSG00000217372, BRCC3P1, AC239799.1, ENSG00000283472, HSH2D, RNF20, NOS2,
IGKC, MALT1, AL356361.2, PSMD10, THOC3, RNU6-1215P, ENSG00000259235, ENSG00000232296, STK38L, SNX22, AC079315.1, ANXA2, CST9, IFT43, SREBF2, AC022211.1, BLVRA, HYPK, AC008894.1, SINHCAF, SMO, AP2S1, SLC35E3, ENSG00000280194, AC087518.1,
AC112493.1, EEF1B2, ENSG00000258225, ENSG00000270761, RPL21P87, ENSG00000282682, MORN2, SLC35F6, RPS2, CDKN1C, GMEB1, C9orf72, ENSG00000276718, ASCC3, SIRAL2, NUP35, SLC1A7, PPARGC1B, WWC2, ENSG00000232022, HGH1, ENSG00000258568, SLC17A8, GHRLOS, PIGU,
MIR4797, TFR2, NCKAP1L, RSAD1, CEP57L1, TRIM54, RBAKDN, LUC7L2, AANAT, CCNB1IP1, SRSF7, DYRK3, ENSG00000260851, AC082651.4, RNU1-155P, AMT, ESYT1, FOXA1, PTPRH, ATRN, RPL6P23, TEX22, ZNF71, ALK, RAP1A,
ENSG00000220635, SNAI3-AS1, GOLGA5, RNU7-2P, PSMA2P3, ENSG00000144785, PRH1-PRR4, NOD2, ENSG00000243981, ATXN2-AS, ENSG00000272741, SKOR1-AS1, ENSG00000270654, ENSG00000253549, ENSG00000231471, PRKN, PON1, ENSG00000271918, CDON, ENSG00000276087, AC006547.2, LAT, MPHOSPH8, RAB5C, DENND1A,
RNA5SP390, ENSG00000230626, CYP51A1-AS1, CCNE1, NAALADL2, VLDLR-AS1, TRIM11, AP001099.1, RNU6-517P, TSKU-AS1, TMEM115, LINC01010, ENSG00000252438, C7orf57, CFAP77, C11orf58, RNF4, SSB, LINC00667, FBXW4, LINC02593, RN7SL741P, LINC00304, KLHL7, DACT3-AS1,
TMEM120A, GPR156, AC022167.2, AC078880.1, RNF220, SRPRA, LEFTY1, AC098679.1, CYP11A1, AL353708.1, RILPL1, FBXL15, TRMT1L, NAMPT-AS1, UBE2V1P6, PPP1R3E, SLC5A11, ENSG00000248587, CPSF3, TMPRSS11GP, PIWIL2, MIR6775, LOC105372480, ENSG00000266913, GNA13,
ATP11A, AGPAT1, RN7SL69P, GRK3, CATIP, AL034550.1, ENSG00000261717, LINC02532, CLGN, MIR607, OLFML3, RN7SL284P, ADCK5, NODAL, MOV10L1, KNL1, ENSG00000228737, LAMP1, SYTL2, PCDHAC2, DNAJC5, RPS2P32, ARHGEF17, FUZ, UNC13B,
PHB1, MIR320A, RAB5IF, RAB8A, SKAP1, WDR62, CXCL10, RPL8, PPM1M, PROK2, CCND2-AS1, ENSG00000235015, ANG, OTOP2, ZNF582-DT, PCDHA8, KLK3, AC008434.1, AC010325.2, PLGLB2, LINC01739, ENSG00000255318, MPC1, LTBR, VGLL3,
ENSG00000241547, CACNA2D4, PRPF40A, NFIB, MED1, NAGA, SPRY2, AC004156.1, STIM2, LOC124909446, MECOM, NKILA, ENSG00000267299, SMPD2, MIR3621, ENSG00000257818, LINC01704, GPR3, CCND3, RP2, ENSG00000274154, PTK2, NEK2-DT, GP2, VPS35,
GUF1, HRAS, LINC02055, AC009133.4, RHOG, LNC-RHL1, EMSY-DT, FBXL4, RPS4XP5, SLC66A3, RNF213, ENSG00000272476, AC104129.1, TMEM231, HP, RN7SL688P, TUBB3, GLI4, CRYGS, BLTP1, ENSG00000228261, ZNF114, AGGF1, ITGAL, MCM2,
ATP5F1A, NME7, THSD4, HCAR1, RNU6-753P, AC022113.1, ZNF384, PSMB3, GC, AC244517.7, TRAF4, FAM131B-AS2, CHP1P3, RFESD, RILPL2, ENSG00000229989, CLDN10, USPL1, FAM86DP, ZRANB2-DT, AC010973.2, OVCA2, GABARAPL2, RNU6-92P, MGAT1,
THEM4, WDR82, REXO2, SNAPC1, MIR23A, MYZAP, NFATC3, MAP3K12, RN7SKP192, GEMIN5, MIR2117HG, C12orf76, RNU1-103P, AC105384.1, ZNF565, RNU6-113P, ENSG00000271335, DENND1C, PRDM5, ENSG00000249740, HBD, ENSG00000217404, FAM86B1, KIF13A, SULF1,
ENSG00000231170, AC092119.2, FCHO2, RPL18A, AC090539.1, BTBD7, MYL12A, ENSG00000227634, ALG1L10P, ENSG00000229112, RTL8C, PAQR8, GLRX2, TBKBP1, FKBP1A, SUPT20H, AP003064.2, ENSG00000262445, TMEM8B, PUS1, ANKRD49, LRRC52-AS1, ENSG00000219891, LOC100422622, BCAS4,
ZMYND8, EDRF1-DT, LOC124904795, LOC285804, CDH13-AS2, MRPS10, TMPO-AS1, ITGA7, ENSG00000253379, ENSG00000267140, CENPP, AL583852.1, GDAP2, C1QTNF1, PLD2, PLPPR2, ENSG00000249763, PIAS4, ENSG00000263648, GPR146, KRT79, SCFD1, ENSG00000223485, CREB3L4, TIPE2,
FCHSD1, CACNG4, PGGT1B, AC010536.2, KCNAB1, HECW2-AS1, PLEKHA6, PPIH, GUSBP2, MYO10, PLCL1, RDH14, ENSG00000230438, ZNF266, ZNF366, AL033504.1, SMAD1-AS2, RMDN1, ZUP1, CCDC171, CYTIP, METTL15, ENSG00000256966, AL135934.1, AL450468.1,
CSTPP1, TJP3, TMEM187, LINC00619, HEATR1, AC092484.1, VCF1, ZNF865, NT5DC3, ALMS1, ACSM5, DHRS7B, ENSG00000278941, RPL7L1, MGA, MIA2-AS1, ENSG00000268400, SCX, EME1, ENSG00000265316, LINC01779, RNU6-775P, ELL3, KIFC1, NDUFAF6,
ENSG00000256155, EDC4, PLEK, RPSAP46, ITPR3, HEMGN, RNU7-7P, CCNT2, GPRIN3, LOC124903595, P2RY14, CCDC92B, RN7SL521P, LOC124902826, SNHG10, LOC317727, ENSG00000279749, DICER1, CAD, C3orf86P, GABRB3, U47924.3, WWP1, S100A2, ENSG00000262831,
CKB, CUX2, ATN1, LRRC47, GRIA2, PECAM1, ENSG00000258671, ENSG00000258655, PUM3, LOC105375826, ENSG00000213443, ENSG00000227946, HAAO, NLRP12, BRD2, MIR6802, LEKR1, CBX8, SNW1, NXF1, ENSG00000279631, ENSG00000267980, TAF6L, ENSG00000259496, WDHD1,
MED12L, ZNF695, LINC00504, JADE1, KIAA0825, DNAJB11, TLN2, ENSG00000235266, ENSG00000262140, GYG2, GZF1, ENSG00000236514, EIF3F, DDX47, ENSG00000253695, CXCL16, ENSG00000253100, CFAP45, ENSG00000220949, UNC80, SLC35D3, AC079610.1, DAO, AC002044.1, LRRCC1,
LGALS2, PARGP1, GINS1, KRT4, TSPAN5, ENSG00000231795, ENSG00000241695, TM7SF3, CEND1, PPP3CB-AS1, TMEM256, ENSG00000175730, SHMT2, RNF19A, AC064836.3, CAND1, RNMT, MAP4K2, ENSG00000260549, ENSG00000250995, RPL19P7, CLP1, ENSG00000235988, DYRK2, STAT4-AS1,
PRKAG2-AS2, TRAF7, SRD5A3, TAP1, CD68, ENSG00000231188, SOS2, IFT122, ENSG00000239969, RTN4R, MRPL30, LANCL1, ADPRHL1, RN7SL836P, ENSG00000232241, CATSPERE, POLD4, CIBAR1-DT, MIR3944, CRAMP1, AL031710.2, ENTPD3-AS1, ENSG00000271853, MYMX, ARHGEF16

Factor: CEBPA (CCAAT enhancer binding protein alpha)
